segmentation
Mus musculus, miEAA, miRPathDB GO Biological process mature

microRNAs (2):
- mmu-miR-291a-5p
- mmu-miR-291b-5p
